Organism: Homo sapiens
Source: Probes & Drugs

Targets (9):
- KDR (kinase insert domain receptor): biochemical pActivity 5.5
- CDK4 (cyclin dependent kinase 4): biochemical pActivity 5.7
- FLT3 (fms related receptor tyrosine kinase 3): inhibitor; biochemical pActivity 6.02
- CSNK1D (casein kinase 1 delta): inhibitor; biochemical pActivity 7.02
- GAK (cyclin G associated kinase): inhibitor; biochemical pActivity 5.98
- CDC42 (cell division cycle 42): inhibitor; biochemical pActivity 5.86
- CSNK1A1 (casein kinase 1 alpha 1): inhibitor; biochemical pActivity 5.92
- CSNK1E (casein kinase 1 epsilon): inhibitor; biochemical pActivity 6.64
- RIOK2 (RIO kinase 2): inhibitor; biochemical pActivity 5.79

Compound: GW683768X
